protein localization to condensed nuclear chromosome
Macaca mulatta, Gene Ontology annotations

A process in which a protein is transported to, or maintained in, a location within a condensed nuclear chromosome.

Identifier: GO:1903084
Synonyms: protein localisation in condensed nuclear chromosome; protein localisation to condensed nuclear chromosome; protein localization in condensed nuclear chromosome
Parent terms: is a protein localization to nucleus; is a protein localization to condensed chromosome
Aspect: biological process
Evidence codes: IEA electronic annotation

Genes annotated directly (1):
- G2E3 (G2/M-phase specific E3 ubiquitin protein ligase): involved in, IEA
